Organism: Homo sapiens
Source: Harmonizome dataset WikiPathways Pathways 2024
Set type: pathway
Association: protein-pathway associations from curated pathways
Measurement: association by literature curation

Genes (23):
AKT1, BCL2, BRAF, CHUK, CREB1, ELK1, ESR1, FOS, GNAS, GNB1, GNGT1, GPER1, IKBKB, IKBKG, JUN, MAP2K1, MAPK1, MAPK14, MAPK9, NFKB1, PIK3CA, PRKACA, SP1

Set: Estrogen signaling
Link: https://www.wikipathways.org/pathways/WP712.html
